daf-12 (Nuclear hormone receptor HR3;Nuclear hormone receptor family member daf-12) (part 2 of 3)
Caenorhabditis elegans, TF2DNA, genes with a predicted binding site upstream

Predicted targets, continued:
wshc-2, gck-4, Y116F11B.8, ZC477.3, rpt-2, C34B2.9, ZK228.3, ZK185.3, Y46D2A.1, T28F2.1, rab-37, msd-4, trap-1, unc-103, C02F5.5, lact-8, D2096.13, spe-45, amx-1, srg-40, apb-1, sue-1, fbxa-210, T05C12.4, pdxk-1,
F14H12.3, T25B2.3, C35A11.4, ZK1086.2, R04B3.1, col-145, kle-2, sex-1, oac-44, T15D6.8, nol-56, F41E7.9, ZK180.5, F16H6.8, fntb-1, scl-25, gst-44, T16A9.5, clec-199, Y50F7A.2, T22D1.8, hmp-2, C31E10.6, vab-9, 21ur-10032,
Y104H12D.2, apc-1, atf-4, ceh-5, cah-3, str-109, ZC15.5, cyp-13A3, C18H7.10, abu-10, B0205.8, fbxa-162, ptrn-1, abf-4, cht-6, F58E6.11, atx-3, K09C4.9, ztf-9, F56H6.1, jun-1, spig-17, tbx-43, AC8.12, clec-244,
C55C3.4, W10C8.4, ugt-49, T07F12.1, F07C3.16, ZK6.8, tost-1, W03C9.8, F27B3.6, cyp-33C7, cls-3, fbxb-87, mab-31, mab-20, cls-2, C18C4.5, srh-60, W06G6.17, rml-5, C39B5.5, F42C5.6, aat-8, srw-75, ced-12, H06H21.11,
tbx-7, phlp-2, T22G5.3, VW02B12L.2, oac-40, got-1.2, ruvb-1, F44E7.5, cpg-2, F47G4.4, F59A2.5, rpt-3, Y70C5B.1, sbt-1, ufd-3, nuo-2, acdh-7, Y54G2A.19, jkk-1, T25D3.4, T05B11.7, fbxa-165, hmgr-1, cht-5, cyp-29A2,
lam-2, aakb-2, rps-27, F02C12.2, rcan-1, nhr-131, C03G6.17, R119.3, gex-2, C15C8.7, lon-2, C30G12.1, F59B10.2, aipl-1, npr-37, Y73C8C.3, B0416.10, nhr-66, Y75B8A.34, ZK262.19, T13F2.2, str-64, F47D12.9, pot-2, ent-4,
Y74C10AL.2, srv-15, M142.5, nimk-1, T23G11.1, flp-32, ZC477.4, Y65B4BL.6, R11F4.2, rpb-3, jmjd-2, Y62H9A.10, Y23B4A.1, T13H5.1, T05G5.5, T24B8.3, pid-5, Y62F5A.9, T19D7.5, Y51H4A.1, Y62H9A.8, mff-1, dhs-19, F02D8.1, F52H2.1,
exp-1, F47B10.8, Y56A3A.28, mtq-2, T25B9.8, F08G12.11, lpr-6, spig-18, W04G5.10, smg-9, C17C3.5, sdz-16, polh-1, F36H9.5, K02G10.5, tat-4, gcn-2, W02B3.7, pfd-5, C34G6.3, R12B2.8, npr-34, C05C10.3, T19C9.10, kin-5,
col-167, inx-5, F13D11.3, K09G1.1, spg-20, atln-1, sre-46, ZK228.13, fbxa-183, pdi-1, F36G3.3, ksr-2, clec-129, nlp-52, fbxb-85, C45B11.5, sdz-15, srh-203, acaa-2, clc-1, srh-290, latd-1, rhr-1, cyc-2.2, F47E1.17,
C13B4.1, F11C7.7, AC8.7, W09C2.8, mam-1, sucl-1, T23D5.8, acl-9, mca-1, scl-17, M04D5.4, Y47G7B.2, F14D2.8, T26H10.2, tkr-1, Y82E9BR.2, ekl-5, Y75B12B.13, jmjd-3.2, K01A6.7, lpd-6, btb-15, semi-1, nsph-4.1, R10E4.11,
ZC581.2, lgc-24, nrde-2, F17E5.2, nhr-164, F54B3.4, fpn-1.3, gst-40, trpp-5, F53H2.3, C06C3.7, T24E12.6, ZC196.9, srb-19, B0205.4, Y54E2A.9, ver-2, mua-3, imb-3, K07F5.17, flp-23, tra-3, dot-1.3, bed-2, gly-6,
tni-1, C49C3.6, C03B8.3, srh-105, nefr-1, exos-7, K04H4.5, nas-27, Y34B4A.2, Y73B3A.3, obr-2, T14B1.1, zif-1, F32D8.12, mig-1, grl-11, F46C5.2, F14B4.1, T02E1.2, srsx-19, ZC449.2, R10D12.6, fbxa-133, ZK1251.3, col-140,
twk-22, F38B2.6, ceh-6, sec-61.B, eef-1B.1, sca-1, T23E7.6, mes-2, col-185, kvs-2, pgl-3, pigw-1, rps-18, jph-1, C17H11.1, fbxb-63, cox-4, attf-6, tpst-1, ant-1.3, pwp-1, ref-1, srx-130, sfxn-1.5, sri-10,
T10B10.4, F22F7.7, F56A8.5, nlp-119, Y41C4A.22, sgcb-1, F35E12.9, Y45G12C.4, W03F8.4, F19C6.5, daf-41, C05A2.4, clec-214, erh-1, npr-17, ssu-1, Y22F5A.11, pqn-21, usp-5, col-71, ram-5, soc-2, smr-1, R53.5, srh-70,
srd-18, cutl-10, Y53G8AR.6, C37A2.8, W05H12.4, syx-2, E02C12.6, Y62H9A.7, scl-1, his-63, osr-1, cfz-2, F41E6.8, C16C8.8, T28D9.1, lgc-51, mbtr-1, tag-278, F48G7.7, T26C11.9, ZK524.4, clec-140, his-9, bar-1, Y62H9A.11,
hrg-1, dmsr-13, ncx-9, C35A5.6, F35H12.6, faah-5, W02A2.9, F44F4.9, K08D10.10, Y111B2A.27, ceh-18, fer-1, ttc-5, srbc-41, sqv-7, tba-9, pud-2.1, fbxb-60, tbc-9, AC7.3, Y60A3A.24, T21H8.5, fan-1, T08G5.2, plrg-1,
W03F9.4, T04A6.3, E02H9.3, sri-21, F49D11.6, msp-55, W10G6.6, cest-10, alh-8, sax-1, C34F6.5, T09F5.2, vps-2, pigt-1, srh-187, W10C8.5, W02H5.11, srz-97, frpr-11, nssp-51, C16C8.14, npp-15, pals-10, prx-19, acox-1.3,
T10G3.8, srx-58, bro-1, W04A4.6, ZC434.4, cox-6A, npr-18, kxd-1, Y67D2.5, C04G6.13, srg-17, T10B11.8, T08G3.7, ced-1, Y54G2A.42, col-83, K09H11.9, txt-17, Y17D7C.1, vps-25, unc-61, ZC8.6, rom-5, sop-2, crn-7,
npr-6, pes-1, arx-5, Y67D8C.6, F40C5.2, F55A3.7, srh-100, M02B7.7, pqn-72, F44E2.6, ins-12, C18E9.9, lap-1, C36E8.4, set-27, H05C05.3, ctl-2, F10G8.2, sel-11, F25E5.1, W06A11.1, F56C3.9, ent-7, B0280.9, his-44,
mcat-1, hsb-1, C24H11.1, Y38C1AA.6, sod-3, tln-1, pals-39, Y49E10.16, fbxc-27, C45E1.5, far-8, mgl-2, trpp-3, bcc-1, rpl-35, T04A11.1, ifbp-1, cnc-11, hnd-1, M106.8, W09G3.7, skp-1, Y82E9BR.20, ubc-26, Y8A9A.2,
fbxa-223, gldr-2, twk-10, T10H10.2, sre-38, C09B9.7, gadr-2, mans-4, F23G4.1, B0207.7, Y51H4A.938, Y37E11AM.2, Y69A2AR.22, tyra-3, ints-2, clh-1, nhr-167, T26E3.5, clx-1, ztf-7, sth-1, mre-11, C47E12.10, fbxc-34, obr-1,
nssp-6, T04C12.9, srw-73, K09C8.2, cdr-6, F02D10.6, zfh-2, cyn-7, nspb-3, T19D12.3, cyb-2.1, rib-2, clec-54, gcy-2, nhr-45, his-70, M18.6, F56H9.2, srh-61, tgs-1, W10C8.3, C34H4.2, F56A4.3, F32D8.14, chil-11,
aldo-1, mrpl-46, Y45F10B.3, fbxb-45, plx-2, ttm-5, Y17G7B.22, F53B2.5, F49D11.10, F53B6.13, C05C12.5, F08G5.3, E02H4.6, R74.7, fbxa-179, C47E8.1, F56D2.2, srh-123, C02G6.3, C08H9.18, bet-1, ceh-54, srh-51, fut-6, C03C10.9,
F55C5.10, F53F1.4, str-19, lin-23, ccdc-47, mboa-3, F29A7.6, C26B9.3, Y75B8A.13, R02D5.6, D2062.5, pqn-29, syx-18, ZC84.7, col-163, nhr-254, sqd-1, dbd-18, srt-70, unc-120, smg-8, T10B9.14, srx-87, atp-2, Y50D7A.10,
micu-1, bmy-1, ace-1, drp-1, grk-1, nrx-1, Y17G9B.4, srd-2, srbc-30, dao-6, srr-6, clec-204, tbb-4, ribo-1, K05F6.8, F45E12.6, Y113G7B.15, lact-9, srj-26, T01B4.3, Y38H6C.18, sys-1, C18A3.3, C25A6.1, mat-3,
Y46G5A.7, F59B1.6, swd-2.2, ZK180.8, srh-304, B0379.1, lfi-1, ZK899.7, C18H7.6, Y53G8AL.3, str-63, C49G7.1, Y51A2B.16, dylt-3, nssp-91, dylt-1, cdr-2, T23G4.127, Y71A12B.8, polq-1, T20B12.5, srg-55, T10B5.10, T02G5.7, cgp-1,
T24B8.7, Y57G11C.3, T25D10.4, F46H5.3, amph-1, Y73B3A.18, ZK973.4, B0457.2, ZC239.15, vps-33.2, col-41, ZC317.6, ceh-9, T07D4.2, C54D10.13, K08H10.6, C47D12.2, slcf-1, hsp-1, emb-30, zipt-13, nhr-13, C05C8.5, K03H9.1, gbas-1,
marg-1, inx-15, fbxa-60, F41D3.11, B0238.9, rho-1, lron-4, C37C3.12, F35H8.1, mdt-20, F22E5.8, F56G4.7, H20J04.7, T06G6.8, lgc-12, cutl-23, K01D12.10, Y41G9A.6, C16D6.3, nsf-1, cyp-37B1, srw-51, K09F6.9, rad-8, F59A3.13,
F17B5.6, F23B2.7, C32F10.4, H12I13.5, rps-9, pafo-1, Y67D8B.1, B0261.8, inx-11, glb-28, R06B10.7, T23H2.3, dct-1, nmy-1, pdk-1, clc-24, srt-35, fox-1, C35E7.9, Y54G2A.50, catp-1, ets-4, clec-65, fbxa-73, idhg-2,
F19B10.5, rga-1, T03F6.3, E03H4.3, heri-1, F57B9.1, F54H5.5, srh-77, R10D12.1, lgc-56, Y56A3A.31, set-11, ins-14, C36E6.2, T26G10.3, Y43E12A.3, Y4C6B.7, szy-2, citk-2, math-22, rilp-1, srt-40, pkc-3, clc-17, rpn-6.1,
F19C7.3, Y51H7BR.7, pdi-3, acl-2, F15B9.6, lron-8, Y73B6BL.44, T28D9.4, T26E4.10, ncx-10, C17E4.1, F11A5.5, K05C4.4, thn-5, src-1, Y27F2A.9, bus-5, sdz-25, W02G9.10, arp-11, R155.4, sqrd-1, M01H9.2, bbs-9, srt-30,
srx-55, frpr-16, C17C3.11, T27F6.1, srh-208, F13E6.2, Y47H9C.8, fbxa-51, C39B5.6, C48B6.10, F47B7.3, B0457.6, C50A2.3, mics-1, R166.2, gcy-33, hat-1, R10F2.5, Y17D7C.2, R119.1, srb-12, rgs-8.2, F26A1.8, clc-13, itx-1,
flh-3, Y105E8B.9, ekl-4, F41B4.3, mod-1, F54C1.8, sdz-3, F21D9.3, R155.3, aex-5, elt-6, hlh-12, cnnm-3, Y69A2AR.23, chil-1, ZC513.1, dsc-4, fbxa-151, col-170, kin-31, hog-1, C54E10.10, bmk-1, stg-1, col-107,
F36D1.12, pigb-1, pxd-1, mltn-1, kola-4, M57.2, B0403.3, fbxb-31, col-109, C15B12.9, ZK637.14, srb-17, F36F2.8, mltn-7, ser-3, ZK285.2, F26F4.2, Y48G8AL.12, pll-1, mrpl-51, npp-3, str-92, twk-14, glam-5, cest-26,
K12G11.6, C11G10.1, cpsf-3, D2030.8, F22H10.6, npp-14, cra-1, Y116A8C.43, pho-13, nssp-13, T26F2.1, R13H7.2, T03G11.9, irld-65, ZC247.2, mig-23, gst-19, vps-4, F42C5.9, C27F2.10, cutl-14, Y51H7C.7, sra-37, T02H6.6, acdh-9,
Y49E10.29, lrp-2, T01D1.4, cpg-1, K06A1.2, Y53F4B.9, T22F3.10, Y19D10A.6, brc-2, rps-14, hsp-4, atl-1, nra-1, nhr-137, tofu-1, Y37F4.7, ets-6, lin-32, Y37H2A.14, cex-2, srv-29, F19G12.4, F41G4.5, ttr-15, rpa-4,
nac-3, taf-7.1, hot-7, ZK355.2, nssp-71, oef-1, hecd-1, F15E6.3, C09G1.2, ubc-20, Y110A2AL.7, valv-1, mnp-1, sre-22, K10B4.1, T06D8.2, nhr-198, rgs-8.1, clc-4, Y37A1A.4, bath-3, fbxc-7, lin-53, taf-6.1, trpp-10,
idi-1, F36H9.1, tub-2, T19A6.1, vha-14, fbxa-172, M01H9.4, dkc-1, T27E7.4, Y116A8A.6, faah-4, ZK662.5, T10C6.2, C10C5.3, smex-2, tbx-35, ung-1, hrg-11.2, cdk-14, fbxc-19, clec-179, unc-57, gldi-6, fkb-5, ras-1,
C04F5.9, F01F1.11, bckd-1A, nanp-1, F17C11.12, srsx-33, srw-17, T12A7.6, mdt-29, fbxa-79, 21ur-12634, saps-1, F26C11.3, nlp-53, npr-19, elo-2, T21C12.4, Y62E10A.20, ser-6, alg-1, gld-4, T19H5.4, F31D5.7, C26F1.1, E01B7.2,
B0507.1, F49C12.7, nssp-28, cutl-29, sre-14, lmtr-5, zipt-1, melo-1, srw-76, lgc-30, par-1, ZK688.12, rab-8, B0244.15, mif-1, F38A1.6, srh-147, sdn-1, nrde-3, bcs-1, mltn-3, trap-4, R08A2.2, enu-3.3, mrps-2,
F36D1.9, C04C3.14, lin-17, F55C9.14, noah-2, tbck-1, prmn-1, gst-26, sor-1, T08B1.1, srw-102, snfc-5, hlh-28, T14G8.2, ZK836.3, C52A10.3, ZC239.5, W05G11.2, F58G6.7, Y38H6C.20, R06B10.1, T02G6.11, C37C3.9, T04A8.18, Y49A3A.3,
Y59H11AM.4, ipp-5, oac-52, irld-59, W03D8.11, Y17G9B.5, Y92H12BL.5, pac-1, hpo-25, fbxb-61, T20F5.4, clec-147, pst-2, Y48G1BM.6, srlf-2, gyg-1, cep-1, E01G6.2, F55A11.4, F48F7.5, T06D8.9, F40A3.1, clec-217, F16B12.1, gcn-1,
pir-1, dld-1, lin-8, ZK154.1, capa-1, ints-1, mrpl-44, dnj-15, lin-13, cyn-8, nyn-3, T23G7.3, gfat-2, eif-3.H, Y62H9A.14, ZK596.2, spp-2, sprp-4, srg-7, inpp-1, K12C11.6, T26E3.8, scpl-3, C54C8.4, srd-75,
C14A4.9, cest-19, twk-39, C25G6.3, vang-1, atg-16.1, cyp-35A2, ZK632.14, Y73B6BL.28, K01D12.1, mec-14, Y41G9A.5, ugtp-1, baz-2, drr-1, C36B1.13, ZK1055.4, F46A8.8, lpr-2, Y37E11B.1, K03A11.1, D2030.11, srh-184, fars-1, Y7A5A.2,
C34C6.9, pars-2, swah-1, F42A8.1, F35C8.9, F58D5.2, K01A12.2, R07H5.9, F01F1.15, C09B9.85, nra-3, Y41D4B.15, T24H7.8, K09H11.6, C05C10.2, hrg-3, srab-24, myrf-1, F13B9.2, srz-37, F52D2.7, srh-73, klp-15, K05C4.2, tag-290,
srh-88, W08F4.3, cyp-35A4, srd-32, K02B12.6, C25H3.7, kin-2, C18H7.4, K02A6.3, fzr-1, C46F4.3, ugt-4, F55G1.15, pfd-3, slc-25A29, his-64, lsm-3, dnj-10, seu-1, Y44A6D.3, ddb-1, dlhd-1, cyp-33E2, fbxc-33, odr-10,
spp-21, EEED8.13, C01C4.3, mmcm-1, ubq-1, F46C8.8, srt-15, T07H3.10, cle-1, R11G10.3, hlh-11, srt-20, Y51H7C.1, adr-1, F47B8.4, madf-9, rsy-1, hpo-37, gpcp-2, knl-3, C08B6.10, msp-51, twk-9, nspg-10, cyk-3,
cyp-33C12, ceh-8, F01D5.7, Y108F1.1, F13E6.1, B0546.3, spp-7, ugt-20, cest-29, ZC449.1, lgc-36, T11G6.3, cyh-1, irx-1, nssp-67, fbxa-41, C09B8.3, fmo-4, epic-3, gtnt-49, piit-1, zig-10, B0507.4, ZK1240.6, srh-223,
F42A10.7, cel-1, ife-4, unc-69, icln-1, T23G5.2, srw-129, srr-7, arx-6, prdx-2, svct-1, K08D8.6, his-1, sec-8, C02F5.12, C34D10.1, his-14, clec-185, Y82E9BR.18, M04G7.2, sart-3, gcy-18, rop-1, T20D4.17, tol-1,
arrd-4, C54G7.1, F19C7.5, C17B7.4, F23C8.8, srbc-32, F26D11.4, pen-2, F14D7.6, C49C3.8, dnj-11, C50F7.5, Y50D7A.13, oac-23, swip-10, fbxb-78, mrps-22, ser-2, gcsh-1, C24H10.3, C07E3.8, ins-8, pyp-1, K09C4.10, F17A2.4,
ctg-1, trpp-12, R09E10.2, fbxb-14, gadr-4, nol-6, Y75B12A.2, csr-1, dpy-7, abu-11, eif-2beta, srsx-34, fbxb-40, aman-3, F18A12.7, str-200, cyb-2.2, C32E8.1, C46H11.2, oac-9, szy-20, F36H5.9, Y49F6B.2, Y17G7B.18, Y67D2.2,
T10G3.1, F52B10.3, eng-1, T27C10.8, C34F6.10, syd-2, ent-3, F21C10.10, mrps-7, Y65A5A.1, rdy-2, K04G2.10, nlp-88, T05C3.6, srj-23, rpl-4, use-1, ttr-25, ZC190.6, T05C1.2, C11D2.4, rsp-3, W02H5.16, F01G12.1, C46F11.6,
lgc-1, srd-66, cgef-1, nlp-34, tpra-1, vdac-1, npr-30, F49E8.7, unc-59, K02B9.3, Y40B10A.5, pdi-6, F36H12.10, fbxb-41, hsp-12.3, ttll-4, C24A8.6, F35A5.1, gldi-11, F47B3.4, Y38E10A.8, smgl-1, C49C8.1, ZK673.2, F49C12.6,
Y73F4A.2, C18D11.6, R193.2, set-30, sti-1, Y76B12C.6, rig-3, gly-13, ZK632.10, nssp-45, T21B4.15, tni-3, F32E10.8, nas-2, ncx-3, Y48G1C.8, Y38H6C.24, srt-12, sdz-1, W01H2.2, F48C1.5, pept-3, let-607, C33C12.10, cyn-11,
srz-66, T28A11.13, F58E2.4, W01C9.1, sre-31, elmd-1, nhr-280, cec-1, C24A3.1, spl-2, ced-11, snf-5, F41G3.2, spig-6, H14E04.3, psme-3, sdz-31, htas-1, ceh-48, fbxa-206, T13A10.2, algn-11, F36H5.10, F13H8.8, glb-19,
vps-72, gcy-11, M162.15, smd-1, F54D5.4, ndx-8, sdz-19, Y73F4A.3, glr-9, Y77E11A.3, fut-1, Y75B8A.19, srh-148, cka-2, ocam-1, T09F3.4, hex-3, D2045.9, ZK470.4, F21C10.4, gtnt-13, srw-120, Y39A1A.10, F55F3.4, ubc-6,
idpb-2, Y66D12A.10, W02H3.3, nssp-44, F26D2.14, F49C12.11, atgp-1, R07B1.7, apb-3, Y70C5A.4, Y52E8A.6, T02B11.8, cyp-35D1, R12C12.9, gst-34, srbc-16, ehs-1, nab-1, nas-3, ZK673.1, mel-11, dnj-19, inx-18, F56D6.14, str-66,
F58A4.6, C27F2.9, fbxa-171, did-2, R52.6, F13D12.3, ZC190.5, vps-60, ttr-49, fipr-11, dss-1, Y37E11B.6, R12E2.7, H42K12.3, F28H6.6, K09E3.2, R10D12.10, glb-1, F37A4.2, C28D4.10, rsf-1, K03B8.6, W10G11.4, Y54G2A.28, trhr-1,
mcm-2, C17F4.2, cyp-13A1, C54F6.12, B0303.7, F56H6.7, gst-24, C38C10.3, E03H12.9, cept-1, C37A5.7, gba-4, ttr-16, H40L08.3, T26E3.7, ndrr-1, T04C12.8, ttr-23, tre-2, Y57E12AL.1, oac-42, C13A2.2, ZK856.18, F25H9.7, R11.3,
aly-3, tex-2, lin-42, F25G6.9, F36D1.10, F45F2.10, rft-2, str-94, C04B4.5, T11F9.22, csp-2, T24D5.5, M04F3.4, Y75B8A.31, C09D4.1, spin-4, Y87G2A.18, osm-8, srx-28, smgl-2, Y17G7B.12, ric-8, ccg-1, magu-1, pud-1.1,
mbug-1, picc-1, nep-17, F16B12.6, twk-16, pzls-1, eva-1, inx-7, wrt-10, nssp-63, Y116A8C.467, his-61, Y55F3AR.2, ZK418.13, Y46G5A.22, F54H12.8, B0416.3, C31E10.5, cln-3.2, cyp-35B3, sand-1, W02D9.4, fbxb-68, C31E10.4, gna-2,
srw-113, str-141, czw-1, try-4, tif-1A, sar-1, nkb-2, F56H6.3, lips-11, ins-36, rps-17, nuaf-1, lpd-9, ape-1, ZK1055.3, npr-24, F31A3.3, srh-182, nlp-91, bca-1, sta-1, dod-19, txt-5, meic-1, sru-8,
sri-74, K11H12.4, col-101, homt-1, C10E2.1, mans-3, pvf-1, magu-2, T04B2.7, bbs-1, dpy-2, lin-37, ZK1290.11, Y27F2A.8, F37A4.4, ZK938.3, pld-1, F10C1.8, coa-3, C49G9.2, Y57A10C.8, C18D4.4, T25G3.3, C24D10.2, K03B4.9,
F21C10.1, F49F1.8, prpf-4, srg-65, srbc-3, fbxb-117, F58A6.5, srn-1, unc-108, srbc-61, nhr-226, K10G6.9, rpn-9, nhr-255, F10E9.2, K07D4.2, F42G10.1, fkh-6, ipla-6, ins-30, K09H11.11, mfsd-10, C03B1.14, bltp-3B, ZK512.10,
Y59C2A.2, Y41D4B.17, C55A1.4, F15E6.9, tiar-2, srh-219, cank-26, nssp-86, R07E5.6, kcnl-1, maco-1, ceh-82, mboa-2, ins-24, F45D3.2, rnr-2, Y37E11B.2, C33E10.5, mct-1, C17H12.8, C54A12.3, fbxa-197, sri-45, pxmp-4, lact-4,
mdh-2, lgc-20, acdh-12, ddx-35, cpsf-2, C53B7.3, pes-4, T05B4.8, W05B2.2, srh-268, B0496.1, srw-71, R02E4.3, W09C5.1, D2096.10, C13G3.1, fbxa-134, srh-16, frm-1, R13H4.2, hmg-12, M01E5.3, Y47H9C.12, maa-1, clec-93,
gck-2, ilkp-1, idpp-1, gtnt-51, irld-11, F10E9.10, hars-1, F53B2.8, Y53C12A.6, ccm-3, C39B5.14, C37H5.5, lon-1, hpo-15, fbxb-49, Y73F8A.36, Y49E10.21, M01G12.9, ZK1290.14, fbxa-116, F40H6.6, cchl-1, fipr-14, sptf-1, dmsr-1,
ltah-1.2, Y51B9A.8, flp-11, ubc-7, enu-3.2, col-149, his-15, F52D10.4, srh-69, fem-3, D2096.12, ZC443.1, dbd-2, snb-5, lin-26, F18E3.11, F59H6.3, tab-1, hpo-8, F46C5.1, scd-1, cepr-104.1, grl-19, Y73C8B.1, fbxc-35,
H11E01.3, srj-5, K11G12.6, ins-23, pmk-1, mlc-7, T28A11.17, dhhc-13, hrg-13, pals-5, srh-194, Y97E10AR.1, egg-3, dlc-4, F40H3.3, srx-114, F28B12.6, W02D3.4, 21ur-13277, fld-1, JC8.4, T15B7.1, mrp-5, irld-15, ule-4,
tpk-1, F14D2.19, K01A12.3, fbxa-90, nra-2, paxt-1, cpb-1, C17F4.12, ads-1, tli-1, dsh-2, T04A8.8, tsen-2, let-721, ZK643.6, gegf-1, ZK287.4, ZC262.1, R06C7.2, nhr-179, F17E9.15, fbxa-58, srd-39, K03C7.3, F53H1.4,
ZK675.4, his-69, sdz-26, ztf-30, F43E2.11, snpc-4, clp-4, btb-5, F27D9.3, scl-10, pigq-1, pnn-1, F09D12.2, col-165, F43C9.2, efn-2, F42F12.11, C05D12.5, Y73C8C.12, C33D3.5, C06C6.1, W07G4.5, F21F3.6, twk-46, npr-8,
dbd-11, F30F8.10, cyp-13B2, hex-1, srh-213, toc-1, fbxa-91, W02B3.3, Y43F8B.24, F42G4.7, srw-130, asp-12, sumv-2, C16B8.3, nssp-12, srsx-9, dhs-9, lec-9, F31B9.4, pde-1, C06B3.6, pelo-1, srlf-30, tam-1, scl-14,
F37B4.10, F26E4.4, eif-3.C, M01F1.4, pals-20, Y45G5AM.7, W04A8.5, cpf-1, ptps-1, T05F1.9, K03H1.11, fzy-1, vps-36, ZK666.11, aqp-7, secs-1, tbc-8, K07E8.6, T19H5.6, ivns-1, ssb-1, epic-2, Y73F8A.1159, txdc-9, supr-1,
F14D2.5, C24H12.1, rpy-1, ZK1307.4, mcm-10, paic-1, trpp-4, ekl-7, ile-2, rep-1, ZC155.2, ska-3, srh-217, zip-10, nssp-46, Y38C9B.3, T24C2.3, srw-112, Y57E12AL.6, gid-2, fipr-2, nssp-3, hpo-19, cpr-5, ncs-2,
ZK1055.5, ech-7, lido-4, C25F6.1, K03H1.13, ttm-1, C29F9.5, ZK721.4, W08A12.2, T26H5.4, T26C5.3, R12C12.10, T02G5.4, Y106G6G.2, F55A4.4, C25F9.6, spp-6, C03C11.1, zip-8, Y105C5A.9, C49A9.4, T21H3.5, Y59H11AR.3, abu-8, chp-1,
B0564.6, dyci-1, C40A11.3, hum-7, toe-4, C06E2.9, T24D1.2, F21C10.11, dhhc-4, T02H6.8, nlp-11, add-2, F01F1.14, egl-2, golg-2, col-162, fbxb-9, Y37E11AL.5, R04D3.4, clec-53, T04F8.2, Y47G6A.14, che-1, pcrg-1, igdb-3,
D2096.6, henn-1, C53D6.7, trpl-3, ptr-2, natc-1, W03G9.10, T16H12.1, Y57G11C.33, pap-1, prdm-14, rps-3A, cpn-4, F36H12.4, F26F2.3, ppm-1.G, F53F4.18, lips-9, F19B10.13, Y81G3A.4, nasp-2, srlf-17, T20F7.1, clec-103, F28F5.6,
srh-170, oac-13, srlf-15, acr-23, frpr-2, K02F3.2, F19B10.2, F57A10.2, Y71A12B.23, sid-1, acs-1, F52B5.7, lsm-1, frm-3, nlp-49, gyf-1, cutl-8, gfrl-1, zhit-1, gln-2, irld-62, T19C3.4, unc-43, eef-1B.2, B0024.18,
scrm-5, F46F5.5, nhr-118, F46C3.6, clik-1, F53B3.3, C50F7.3, F28A10.1, fbxa-72, syx-5, Y4C6A.1, Y46G5A.14, phip-1, lipt-1, C16B8.4, ndub-7, K09E9.3, F49H12.3, Y41E3.6, nkb-3, F58F9.10, cng-1, D2030.12, Y66A7A.9, Y13C8A.2,
ins-1, C09E7.8, mrps-30, F08D12.12, T24H10.5, grl-29, T16G12.6, sumv-1, F40H6.2, T12C9.7, W08G11.1, srxa-14, ftr-1, gst-33, Y73C8C.4, C09B8.8, C39D10.9, Y43F8B.14, Y116F11B.6, C05C12.6, srbc-5, C01A2.2, tag-10, Y6E2A.4, Y14H12B.1,
F30H5.3, clec-150, C50F4.16, eak-7, T20B5.2, toe-2, K05B2.2, sem-4, C33A11.2, C55B6.4, syx-3, npr-29, tank-1, Y26E6A.2, pmp-5, spl-1, DC2.5, T07F10.5, Y105E8B.11, let-765, sec-62, M117.1, C07H6.9, ccd-5, ssq-3,
col-104, aagr-3, C50F7.9, clec-107, chd-3, nsph-4.2, met-1, ttr-9, clec-176, pyk-1, clc-21, F35C11.2, gldi-5, trpl-4, nhr-109, nhx-5, C45B11.2, ubc-3, Y47H9B.2, M110.3, cert-1, sto-3, T01G1.4, nspg-13, Y46G5A.39,
col-35, C31H2.4, mtrf-1L, acdh-2, crh-1, fbxb-37, cyp-33D1, nhr-194, ifb-1, unc-2, gst-27, C47D12.5, mex-6, sru-12, F16F9.4, pyr-1, hlh-10, grl-16, K09C4.5, sru-23, F23C8.13, F21G4.5, ssp-10, fbxa-16, C46C11.4,
myo-1, F22B8.7, tbx-2, C25E10.16, algn-2, F49C5.12, F13D12.10, M01D7.9, F17A9.4, R01H2.1, acbp-8, daf-14, ZK470.14, taf-13, memi-1, ZC53.1, E04F6.6, rpt-1, ssp-36, F44E5.4, egl-44, W07G4.2, htrl-1, taf-9, bbs-8,
ttr-21, paqr-2, W02H5.8, F45D11.1, set-21, pod-2, C45G9.11, K06H7.2, C35D6.3, eif-2gamma, C39B10.1, C39E9.7, col-153, rip-1, nspd-8, Y40B10B.1, otpl-4, saeg-1, wht-2, Y75B8A.10, ttr-44, pals-2, H14E04.4, Y50C1A.2, F39H2.3,
rpl-39, D1054.8, B0294.3, F58F6.6, elpc-2, K12C11.3, T27F6.10, lgc-47, T27A3.8, tbc-16, tag-68, Y69A2AR.18, D2096.11, C45G3.4, C14E2.1, C12D12.1, K12B6.8, C25E10.13, sdz-33, nhr-90, W08E3.4, math-5, C56E6.7, C08F8.2, Y32H12A.8,
rnf-1, R09F10.3, srh-218, odr-8, sago-1, mlk-1, zig-9, srx-65, prkl-1, suca-1, gars-1, rpl-13A, glf-1, flp-21, ttr-40, smim-14, gpa-4, rpl-35A, ubxn-5, try-16, zmp-2, bltp-2, tsfm-1, C54E10.3, C10C5.4,
srh-289, egl-17, C17E4.11, M163.10, cut-4, ace-3, uba-5, ZK1010.8, C50D2.2, F26F2.7, nsun-1, Y71G12A.4, fbxb-69, C24H12.6, cyp-34A10, Y67A6A.1, 21ur-4153, bet-2, Y56A3A.6, gst-28, W10D9.3, R02C2.7, ints-5, F18A12.2, W05E10.2,
Y42H9AR.4, Y50D7A.12, rpl-36A, str-267, sax-7, C49C3.15, M01E5.1, glb-2, ttr-52, srw-90, vps-11, acs-15, npp-10, B0034.7, F32D1.3, F57C9.4, C54D10.3, dyf-19, cdk-5, glel-1, C54F6.18, dct-19, ccdc-55, B0284.3, pycr-4,
glb-4, cyp-34A6, nhr-176, F09C6.12, srx-54, T04B8.2, ins-31, Y6G8.8, C36B7.6, C13F10.6, sod-1, col-184, gls-1, ins-9, Y92H12BR.4, ZK1086.3, F36A4.3, wdr-62, F14B6.2, mam-3, W09C3.8, Y57E12B.4, nlp-14, pkc-2, pugs-3,
bath-31, col-125, skpt-1, ric-19, cisd-3.2, rei-1, Y20F4.4, ZK816.3, puf-5, K05C4.8, prel-1, twk-43, dnsn-1, ddx-52, cutl-1, msa-1, ric-7, F19B10.3, inx-3, Y39A3A.2, ced-8, C04E6.7, srt-44, C08E3.15, mif-3,
asm-3, srg-51, C25F6.6, exoc-8, K04C1.2, kdp-1, E02H4.7, rrc-1, tax-6, K03B4.6, moc-3, Y52E8A.2, nrfl-1, let-92, mam-7, cogc-8, hsp-17, nhr-228, srg-46, T23B3.1, cdc-5L, Y46G5A.34, ZK1098.6, F29D10.1, F08G2.7,
ssp-28, Y48A6C.4, fcp-1, C09E9.1, C31H5.4, dhs-25, nhr-152, F56A4.5, ZK418.10, grp-1, C55A6.12, T09D3.8, col-144, reps-1, lsy-22, F46B6.2, ben-1, dlk-1, rab-30, F45D11.16, sdhd-1, cyn-12, mtcu-2, T20H9.6, Y44A6C.1
